GO term: extrinsic component of mitochondrial inner membrane
Species: Mus musculus
Database: Gene Ontology annotations
Description: The component of mitochondrial inner membrane consisting of gene products and protein complexes that are loosely bound to one of its surfaces, but not integrated into the hydrophobic region.
Identifier: GO:0031314
Parent terms: is a extrinsic component of organelle membrane; part of mitochondrial inner membrane
Aspect: cellular component
Evidence codes: IDA direct assay; IEA electronic annotation; ISO sequence orthology; ISS sequence or structural similarity

Genes annotated directly (11):
- Coq2 (coenzyme Q2 4-hydroxybenzoate polyprenyltransferase): is active in, IDA PMID:25688136
- Coq3 (coenzyme Q3 methyltransferase): located in, IEA
- Coq4 (coenzyme Q4): located in, IEA
- Coq5 (coenzyme Q5 methyltransferase): located in, IEA
- Coq6 (coenzyme Q6 monooxygenase): is active in, IDA PMID:23255162; IDA PMID:39496954 | located in, IEA
- Coq7 (demethyl-Q 7): is active in, IDA PMID:23255162 | located in, IEA
- Coq8a (coenzyme Q8A): is active in, IDA PMID:27499294
- Dusp18 (dual specificity phosphatase 18): located in, ISS PMID:18385140
- Gtpbp6 (GTP binding protein 6 (putative)): located in, ISS; ISO
- Gtpbp8 (GTP-binding protein 8 (putative)): located in, ISS; IEA; ISO
- Mtg2 (mitochondrial ribosome associated GTPase 2): located in, IEA; ISO
